GO term: cardiolipin phospholipase D activity
Species: Macaca mulatta
Database: Gene Ontology annotations
Description: Catalysis of the reaction: a cardiolipin + H2O = a 1,2-diacyl-sn-glycero-3-phospho-(1'-sn-glycerol) + a 1,2-diacyl-sn-glycero-3-phosphate + H(+).
Identifier: GO:0035755
Parent terms: is a D-type glycerophospholipase activity
Aspect: molecular function
Evidence codes: IBA biological aspect of ancestor; IEA electronic annotation

Genes annotated directly (1):
- PLD6 (phospholipase D family member 6): enables, IBA; IEA
